Organism: Homo sapiens
Source: ChEA3 tissue library, ovary
Content: genes co-expressed with the factor in samples of this tissue

Co-expressed genes (300):
TSHZ1, CHIC1, FEZF1, RP11-60C6.8, RP11-81A1.3, RP11-615J4.4, RP11-690I21.1, GAPDHP53, RP4-666O22.3, SELENOT, RP11-576N17.3, PRR30, AC005077.7, DNM1P28, RP11-748L13.2, EVPLL, RP11-400G3.5, RCC2P3, RP11-293D9.2, XYLB, ZSWIM6, MRGPRD, RBM22P4, MAGEA13P, AC125238.2,
RP11-112J1.3, ENO3, SDC4P, CTB-179I1.2, AC083862.6, POMC, MAP1LC3P, RP11-88L20.1, EPB41L3, CYP4A22, SCB-64M4.1, GS1-542M4.3, RP11-215G15.4, RP11-375N15.1, OLIG2, FAM47A, PAF1, BNIP3P28, KLHL12, RP11-259P15.3, LL0XNC01-73E8.1, DGKB, AC114812.9, GABRD, SLC7A5P2,
ZNF736P9Y, MDC1, MON2, TCP10L, FAM170B, SPEM2, RP11-322A17.1, CLDN20, EXPH5, RP11-925D8.3, PGM5, RARRES2P7, PPP5D1P, RSRP1, SPIDR, METTL21AP1, SCX, CYP2W1, DSG1, EIF2A, SPATA12, ZNF770, TEKTL1, COX11P1, SETD5,
MTURN, GOLGA2P10, GJA1P1, PHKA2, NUCLEOLINP1, TRMT112P4, E2F3P2, ZNF264, ARL4AP1, RP5-1120P11.4, DNAH1, CNN2P6, CNN2P12, SNX13, EMX1, AC007551.2, TRPV3, FAM86MP, GDF10, GOLM2, CHL1, KRT17P8, PHYKPL, CNN2P10, CDC37P1,
IK, RP11-163G10.4, LA16C-60G3.7, CH17-140K24.8, RAD17P2, GLUD2, ALG10B, ZFYVE28, RP3-347M6.3, PAQR3, GLRA4, RP11-428I12.1, RP11-293B7.1, ZBTB41, PREPL, PLCB1, CH17-13I23.2, PPP6R3, TMEM106B, TUT4, GIT2, MTND2P21, RSBN1, FAM76B, RP11-5N11.1,
CTA-298G8.2, SLC6A2, ZNF217, YWHAQP7, ACSM2A, OR4C1P, C9, IDH3A, OR10Q2P, FBXO11, ZNF107, CTD-2384B9.1, SH3YL1, EEF1GP5, RP11-382N13.6, KLHL8, PDZD8, PLGLA, BTBD9, PCMTD1, GCK, C14orf132, PLCG2, ZNHIT1P1, RP5-1115A15.2,
SPRED1, AFF3, GAS2L1P2, ZMYM4, TMPRSS11GP, OR4A17P, DYRK2, ARHGAP5, TRIM33, ZDHHC20, SLC6A12, MOB1A, KCNIP3, ZNF322, AHR, PPP1R12A, PUS7L, LRRC3B, PHC1, CCER1, ZNF148, KCNK10, BIRC6, NLRP9P1, ZNF518A,
CSNK1G3, CIDEA, PLA2G2F, POLR2M, ZMYM2, IGKV1OR2-1, RPL21P75, FBXW4P1, CCDC134, RSRC1, FKBP4P8, SPAST, AVL9, CYP21A1P, RP5-979D14.1, RIF1, NPHP3, AGXT2, DCUN1D4, SMAD4, WFDC10A, ZNF91, ANKRD53, RP11-536C10.11, HOXB1,
GOSR1, ZNF33A, KRIT1, RP11-346J10.2, SLC44A1, XPO1, RP11-142I2.1, RP11-685B14.3, NTM, UBR2, ZBTB10, FEM1B, ACAP2, RP11-20L24.1, LRRC1, ZNF680, ASTL, GCC2, RP11-629O4.1, AC007386.3, ZNF644, RP11-481A20.8, TGM1, ANXA8L1, ARHGEF12,
TIA1, SREK1IP1, VPS13C, C6, YTHDF1P1, PPP4R2, STRN4, AC004381.8, ZBTB37, BGLAP, H2AC6, NANOGP9, NPHP3-ACAD11, FHIP2A, KANSL1L, TRIQK, ZNF561, TBC1D4, PPM1A, NRSN1, ATF7IP, ATF2, PCMTD2, CICP24, SP3,
ZNF678, KLHL24, PCK1, NRIP1, RPS7P6, RP11-404O13.4, SLC30A6, KRTAP13-1, SUCO, ANKIB1, RPS6KC1, SMUG1P1, ANKEF1, DPY19L4, REST, PPEF2, ZNF254, GTF2I, OMA1, EPB41L5, CDYL, PDS5A, MARCHF6, RICTOR, GPSM3,
FAM13B, FNDC3A, DUX4L46, ZNF681, FYCO1, RP11-413E6.2, SLC6A18, NCOA6, AC007040.11, CDH6, CTD-3148I10.9, MORC3, LIFR, KRTAP5-8, FNBP1L, TP53INP1, UBN2, SIRT5, ZNF3, GLRX5, IGHV3OR16-9, KDM6A, NR1I3, ZNF800, RCVRN

Transcription factor: ZNF12 (zinc finger protein 12)
